Set: PMC8709578-elife-69843-supp4.xlsx-ERα ChIA-PET HSF1 common-Unnamed 5 HSF1
Species: Homo sapiens
Database: Enrichr library Rummagene transcription factors
Study: PMC8709578
Set type: gene sets mined from supplementary tables of open-access papers
Resource: https://rummagene.com/

Genes (131):
- ADAMTSL3 (ADAMTS like 3)
- ADCY9 (adenylate cyclase 9)
- ADORA3 (adenosine A3 receptor)
- AKAP1 (A-kinase anchoring protein 1)
- ANXA9 (annexin A9)
- AOPEP (aminopeptidase O (putative))
- APBB2 (amyloid beta precursor protein binding family B member 2)
- ARFGEF1 (ARF guanine nucleotide exchange factor 1)
- ARSG (arylsulfatase G)
- ASB13 (ankyrin repeat and SOCS box containing 13)
- ATXN7L3B (ataxin 7 like 3B)
- AXIN1 (axin 1)
- CACNG4 (calcium voltage-gated channel auxiliary subunit gamma 4)
- CALML5 (calmodulin like 5)
- CAMTA1 (calmodulin binding transcription activator 1)
- CAP2 (cyclase associated actin cytoskeleton regulatory protein 2)
- CARTPT (CART prepropeptide)
- CAV2 (caveolin 2)
- CD47 (CD47 molecule)
- CDH1 (cadherin 1)
- CDH18 (cadherin 18)
- CDHR3 (cadherin related family member 3)
- CDKL4 (cyclin dependent kinase like 4)
- CELSR2 (cadherin EGF LAG seven-pass G-type receptor 2)
- CEP350 (centrosomal protein 350)
- CHRNA9 (cholinergic receptor nicotinic alpha 9 subunit)
- CHSY1 (chondroitin sulfate synthase 1)
- COPS8 (COP9 signalosome subunit 8)
- CTBP2 (C-terminal binding protein 2)
- CTSD (cathepsin D)
- CYB561 (cytochrome b561)
- DICER1 (dicer 1, ribonuclease III)
- DNAJB6 (DnaJ heat shock protein family (Hsp40) member B6)
- E2F6 (E2F transcription factor 6)
- EEIG1 (estrogen-induced osteoclastogenesis regulator 1)
- ELF3 (E74 like ETS transcription factor 3)
- FGF3 (fibroblast growth factor 3)
- FOXC1 (forkhead box C1)
- GADD45B (growth arrest and DNA damage inducible beta)
- GATA4 (GATA binding protein 4)
- GLS (glutaminase)
- GPR37L1 (G protein-coupled receptor 37 like 1)
- GREB1 (growth regulating estrogen receptor binding 1)
- GRHL2 (grainyhead like transcription factor 2)
- GSE1 (Gse1 coiled-coil protein)
- GSG1 (germ cell associated 1)
- HES1 (hes family bHLH transcription factor 1)
- HFM1 (helicase for meiosis 1)
- ICOSLG (inducible T cell costimulator ligand)
- IP6K3 (inositol hexakisphosphate kinase 3)
- IRF8 (interferon regulatory factor 8)
- JARID2 (jumonji and AT-rich interaction domain containing 2)
- KICS2 (KICSTOR subunit 2)
- KIF21A (kinesin family member 21A)
- KRR1 (KRR1 small subunit processome component)
- KRT18 (keratin 18)
- KRT8 (keratin 8)
- KRT80 (keratin 80)
- LAMA3 (laminin subunit alpha 3)
- LAPTM4A (lysosomal protein transmembrane 4 alpha)
- LHX4 (LIM homeobox 4)
- LLGL2 (LLGL scribble cell polarity complex component 2)
- LYRM1 (LYR motif containing 1)
- LYZL1 (lysozyme like 1)
- LYZL2 (lysozyme like 2)
- MAP3K8 (mitogen-activated protein kinase kinase kinase 8)
- MAPKAP1 (MAPK associated protein 1)
- MESP2 (mesoderm posterior bHLH transcription factor 2)
- MIDEAS (mitotic deacetylase associated SANT domain protein)
- MLPH (melanophilin)
- MMP17 (matrix metallopeptidase 17)
- MRPS23 (mitochondrial ribosomal protein S23)
- MUC1 (mucin 1, cell surface associated)
- MYOF (myoferlin)
- N4BP3 (NEDD4 binding protein 3)
- NAIF1 (nuclear apoptosis inducing factor 1)
- NOXRED1 (NADP dependent oxidoreductase domain containing 1)
- ODF1 (outer dense fiber of sperm tails 1)
- OPA3 (outer mitochondrial membrane lipid metabolism regulator OPA3)
- P2RY2 (purinergic receptor P2Y2)
- PDZK1 (PDZ domain containing 1)
- PDZK1P1 (PDZ domain containing 1 pseudogene 1)
- PIM1 (Pim-1 proto-oncogene, serine/threonine kinase)
- PKP1 (plakophilin 1)
- PLCG1 (phospholipase C gamma 1)
- PLEKHG6 (pleckstrin homology and RhoGEF domain containing G6)
- POU1F1 (POU class 1 homeobox 1)
- PRDM1 (PR/SET domain 1)
- PREX1 (phosphatidylinositol-3,4,5-trisphosphate dependent Rac exchange factor 1)
- PRKCE (protein kinase C epsilon)
- PRLH (prolactin releasing hormone)
- PSMA6 (proteasome 20S subunit alpha 6)
- RET (ret proto-oncogene)
- REV1 (REV1 DNA directed polymerase)
- RHOB (ras homolog family member B)
- RIN2 (Ras and Rab interactor 2)
- RXRA (retinoid X receptor alpha)
- SBNO2 (strawberry notch homolog 2)
- SCARB1 (scavenger receptor class B member 1)
- SEMA3C (semaphorin 3C)
- SIGLEC15 (sialic acid binding Ig like lectin 15)
- SLC22A15 (solute carrier family 22 member 15)
- SLC38A1 (solute carrier family 38 member 1)
- SMAD7 (SMAD family member 7)
- SMTNL2 (smoothelin like 2)
- SPOPL (speckle type BTB/POZ protein like)
- SPPL2A (signal peptide peptidase like 2A)
- SPTSSB (serine palmitoyltransferase small subunit B)
- ST3GAL4 (ST3 beta-galactoside alpha-2,3-sialyltransferase 4)
- STN1 (STN1 subunit of CST complex)
- SYT12 (synaptotagmin 12)
- TBC1D16 (TBC1 domain family member 16)
- TBKBP1 (TBK1 binding protein 1)
- TFAP2C (transcription factor AP-2 gamma)
- TIAM1 (TIAM Rac1 associated GEF 1)
- TIMCC (TIM double twin CX3C motif chaperone)
- TMEM130 (transmembrane protein 130)
- TMPRSS4 (transmembrane serine protease 4)
- TNS1 (tensin 1)
- TOB1 (transducer of ERBB2, 1)
- TPD52L1 (TPD52 like 1)
- TRPS1 (transcriptional repressor GATA binding 1)
- TTC16 (tetratricopeptide repeat domain 16)
- VAMP3 (vesicle associated membrane protein 3)
- WFIKKN2 (WAP, follistatin/kazal, immunoglobulin, kunitz and netrin domain containing 2)
- WWC1 (WW and C2 domain containing 1)
- WWP1 (WW domain containing E3 ubiquitin protein ligase 1)
- XRCC3 (X-ray repair cross complementing 3)
- ZFHX3 (zinc finger homeobox 3)
- ZFP36L1 (ZFP36 like 1 zinc finger CCCH-type)
- ZHX2 (zinc fingers and homeoboxes 2)
